Transcription factor: VDR (vitamin D receptor) (part 3 of 4)
Species: Homo sapiens
Database: TFLink, small- and large-scale evidence

Targets, continued:
AFG1L, TLL2, RCC1L, KTI12, AP4E1, KATNB1, HSPA1B, PTS, FITM2, TLE3, PGP, TMEM239, CDC6, ZNF253, CGB3, ILF2, KLHDC9, TRAPPC12, MGLL, AZI2, MRPS21, METTL5, RAI1, ENSA, FBXO4,
GGPS1, DDX60, HSD17B12, UBAP2, HCK, ATG13, FRS2, PPP2R5E, ACACB, TRAV30, GPA33, PSMB8, PIGU, CLEC4G, MDC1, LMAN2L, GDPGP1, NIFK, TTK, OMA1, COPRS, CCNF, TMEM223, TLK1, CD36,
NDUFS1, VASN, LINC02898, EXD2, XYLB, SAAL1, HNRNPA0, C6orf89, SCAMP4, RGS19, SPESP1, ABHD3, MAU2, NUDT13, SCO1, COMMD6, CCN3, ZBTB5, BAHCC1, STEAP1B, HPN, XPO1, CARD11, SLC39A4, GLT8D2,
GPR158, KCTD5, ITPKA, KLHDC8B, HPF1, UBE3C, AP1M1, BCL2L1, UFL1, BRAT1, RABGAP1, TIGD3, ZNF23, SLC45A1, GABBR2, CNTROB, RAB7B, PRLR, TAF4B, NUTM1, COX6A1, GPR148, MGME1, PRAF2, KYAT1,
SHISA5, CIRSR, MTCL1, MYC, IL19, CENPU, GTF2B, CUL9, LRP12, FBLL1, IGFL3, PTPRM, NR2C2, GNG2, PPP1R16A, COX7C, AP3S2, PPP3R1, FAM149B1, GSN, ORMDL3, CD160, MSMB, DCAF11, STARD5,
SMARCA4, MFSD2A, ATP5PF, EVA1C, IL31RA, KLHL5, NAGLU, PKD2, RABIF, SEPTIN7, SCN4B, TTLL7, LYRM2, PACRG, IKBKG, FUBP1, DDX39B, U2SURP, DUT, SLC30A10, ZNF114, ATXN1L, MYADM, BLVRB, COLGALT2,
CHCHD6, KCTD6, ASPH, KSR1, SACK1F, YY1, PROCR, TTYH1, DEK, XPA, ATXN7L1, PPP6R3, EHD2, ORC1, IQCC, SYTL2, AFDN, CCNT1, VSIG10, HEATR3, RGP1, TOM1, VSIG1, TMED9, RCL1,
MCM4, RGL2, WAS, UCHL5, HOOK2, C11orf68, EPB41L2, SMU1, RERE, ERMAP, DDX23, FAM53C, CABIN1, HILPDA, ACTMAP, ALDH3A2, DRC9, CCNB2, NIF3L1, SEMA6D, ZKSCAN2, HCN3, RPS20, EIF4EBP1, PEDS1,
TARBP2, MARCHF8, RNF214, AACS, POLR2G, PIM1, MTA2, GTF3C1, PCGF2, FOXD1, SLC41A2, IL33R, SHE, TRAK1, TMEM67, ASXL2, LMNB1, NR1H2, HDDC3, RNF122, MOSPD1, NT5C, TPST1, ZNF546, FRMD3,
YIF1A, CALCOCO1, PPP2R5C, GRK1, ALDH9A1, MUTYH, STING1, YRDC, FDXACB1, MORC2, IL15, CD14, HTD2, AP4B1, C3orf38, ZDHHC14, SCNM1, YBEY, SLX4IP, HFE, RWDD4, KPRP, NDUFA9, SLC22A4, ACSS2,
TMBIM1, FERRY3, GLIS2, HSP90B1, PGD, MACROD2, SPINDOC, MS4A7, MCUR1, SLC22A16, CDK5RAP1, CD47, MAST4, FRMD4B, MS4A6A, TMC6, PROS1, OARD1, NR2C1, LPGAT1, ADCYAP1, HBEGF, PRSS33, AFTPH, MIGA2,
TNS1, LAIR1, MEST, ERICH6B, DGKD, VRK2, HES4, PCBP1, NCLN, ARHGEF38, BAD, PIK3R3, ZBTB17, ZNF576, JKAMP, ALDH6A1, SULF1, MAGED1, FHIP2B, BBC3, H2BC26, TRAJ6, ESF1, ROR2, PPM1B,
OPA3, DHX57, HAP1, TTC14, INAFM2, RALGAPA1, ADGRD1, JAML, TSPAN4, FLII, OMG, LMBRD1, HACE1, UBE4A, ITGB3, PPP1R27, CDCA2, RPGRIP1L, RIBC1, MAP2K3, MAP3K9, OSMR, NUDT22, ZNF189, GBP4,
ARNT2, AKAP8, TIFAB, SIRT3, MPPED2, STAT3, TPMT, THG1L, TAOK3, EDIL3, DGKG, ZNF607, COPZ2, NAT2, RAD21, RMP64, SLC6A12, TRMT10C, RACK1, DCAF16, LAMA5, CCR7, INTS15, LANCL2, WRAP73,
KDELR1, FANK1, PAK2, PRDM1, ZNF585B, MTHFS, TOB1, YBX3, ACOX3, ITM2B, SF1, SLC35A2, ZCWPW2, PIBF1, FRYL, DLGAP4, REELD1, CSF2RA, CYFIP1, NAA80, CTF1, P2RY8, AGAP3, SLAIN2, FAM187A,
ITGA2, ATAD1, RPUSD4, DEPDC1, TRDMT1, HNF4G, CPNE5, UBL5, SNX11, CHRNA9, DCP1A, RHBDD3, INPP5F, LARP4, RRN3, RCAN3, RUNX1T1, MAN2B1, DCTPP1, UPP1, CPEB2, SLC33A1, NDUFB6, CPA4, PTPRN2,
FUT6, DDR1, LIPT1, IFIT3, MISO1, RBL1, EFCAB11, ERI3, DBNDD2, SUSD4, GSDMA, TMX2, MBLAC1, ELF3, UCHL3, ISLR2, PFKFB4, ACP3, ENKD1, SLC25A16, SUZ12, DGKA, TIMM10, SLC38A1, PACSIN3,
FIG4, KHDRBS1, FAT2, STRN, HIPK3, FGFR4, ARMC10, MAEL, DCAF8, SMIM5, WDR81, ZDHHC24, ADH5, OSCAR, PROKR1, GGCX, STMN1, KHDC4, MBD2, SEPTIN1, DYNC2H1, EML2, PPP1R11, TNK2, GFI1B,
ERVW-1, MRPL38, MXRA7, RNF181, CEP57L1, IGF2BP3, EBAG9, CLLU1, IDH3A, ARHGAP27, MAD2L2, MCTP2, IQGAP1, TPT1, ZNF416, P4HA3, PLAGL2, PPP4R3A, PSMD12, LATS2, LYSMD1, SOCS3, SULT1B1, NOL4L, QARS1,
SOX13, SLC35F3, SOCS7, SIRT2, CWC22, REEP4, DEPDC1B, HTR1B, PLAAT2, SLC22A31, ADARB1, TAF1A, FAM228B, BRD7, CEP126, TNFSF13B, MIEF2, ERCC6L2, SLC9A1, SEMA6A, WDFY1, KASH5, RBBP8NL, PELP1, LMLN,
CEP95, DUSP2, MED21, RIGI, ZNF286A, MIF4GD, UBE3A, MOK, FARSA, RPN1, SNX14, ANKMY2, CDK5RAP3, DDX25, PSMC6, TMEM86A, RMI1, GRIFIN, POP7, SLC35C1, CDIPT, SMIM8, MTF1, TST, LRRC14B,
TRMT112, MMP11, LAMP1, TCP1, TENT4B, USP32, GTPBP1, PLAAT4, ATG4B, CD9, NCKAP1, WDFY4, UCK2, LRRC75B, KLF16, KIAA1191, GAPVD1, GNLY, C8orf33, GDAP1, ATG14, CERS4, TM9SF2, PSMC1, AGA,
TMEM181, STOX2, ITGB1BP1, RPGRIP1, ZNF70, LIN9, SHOX2, GTSF1, VCP, XRCC4, KLF7, HMBS, FGD3, RNF40, SLC2A5, TCP11L2, FCGRT, WDR46, KRTCAP2, RAD51, ZBTB39, TUBA1A, TSTD1, ANKRD18B, XTBD1,
ZC3H3, ZNF7, MCM7, ALG5, NUCKS1, SF3A2, NOL4, IFIH1, CRY2, NPRL3, CYCS, FBXO42, PPP1R15B, MR1, MICU1, GPRC5B, IL10, MAP3K12, TENM3, TPST2, XPOT, SCAPER, DNAJA3, PGBD1, TCEANC2,
VGF, WNT5A, AMDHD2, SFT2D3, TPGS2, ZFAND6, GLIS1, TRAJ33, IHO1, PRDM5, ZNF367, ARHGEF6, RNF112, LRWD1, STMN3, ZNF625, TRUB1, DIPK1B, CRHR1, PNN, FIZ1, IGLV1-51, GMPPB, COL4A2, GAS1,
C4orf17, MAP1LC3B, DESI1, P2RX7, CD22, NEU3, RYR2, OSBPL3, SYCE3, POU2AF3, AMT, RFX5, NR1D2, SPAG4, ZNF282, AP2A1, GPATCH2, EPHA1, RPL9, CCDC159, RUSC1, MYO16, CFAP61, ZNF710, EDDM13,
UBE2N, DKKL1, CRNKL1, DNAJC25-GNG10, NINJ1, CYP2F1, MED4, OCIAD2, ASB2, ZNF814, MROH7, CNR1, KAT5, ALPK2, SAT2, RIN1, KCNIP4, GAMT, PPFIA4, PDLIM7, RPL36A-HNRNPH2, SNRPN, FLCN, NWD1, APPL1,
PSMG4, ATP8B2, MPP7, CEACAM7, PRELID1, FBXO8, HERPUD1, CDON, BTRC, APOBEC3A, VIPAS39, INTU, IGF2BP2, ARHGAP5, BPI, KCTD1, LRR1, SPRED1, CLN8, METTL1, NAA16, CFDP1, VEGFA, REC8, BUD23,
RPL15, FAM167A, VAMP2, HOXA10, CIB1, PBX1, OR10Z1, FAM20B, PLPPR3, PDZD9, SF3B3, NEIL2, FOXJ1, ARSB, CKS1B, GSDMD, ECI2, CAPZA2, ZBTB14, RPL34, CAPN2, MUC12, NFIL3, POFUT4, COQ8A,
PAG1, CENPS, PRKACA, MADD, RHOH, NCK2, INO80D, BANP, MICAL2, MIEF1, BMP1, TBC1D14, CXorf38, TPH2, RAD21L1, ZC3H15, TFAM, SLC25A13, MKS1, ACBD3, MOB3A, TTC1, DNAJC16, CHMP5, RPS6KA4,
MECOM, DEFB1, GMEB1, ANO7, LILRB1, RPS6, SPART, ACLY, JAG1, VPS26B, CNIH4, RBM27, GPANK1, ARHGEF18, KLHL11, ZNF234, AKAP12, MSANTD3, BLOC1S4, CARD9, ABCF2, EFEMP2, HSPH1, DCXR, TAPBP,
PCLO, ZNF682, IL23A, ADCY9, E4F1, FCHSD1, C6orf52, MIX23, LRGUK, ZNF598, SPACA6, IGLV4-3, SLC35B2, TMEM33, SARS2, DDX19B, RNASE11, WBP4, GAPDH, ZNF410, PEX5, CLNS1A, GADD45B, COL19A1, NFKBID,
SPRYD3, NDUFB3, NPW, SEC11A, C16orf86, EFNA1, ZZEF1, HACD3, HNRNPD, SLC9A7, SSNA1, IFT88, DDX11, TFPI2, PGS1, COLEC10, SELL, PDHB, PLOD2, MICALL1, TBXA2R, PAK1IP1, SMIM14, MMP10, BCORL1,
OBSCN-AS1, ZNF155, SLC4A4, ALDH16A1, NGLY1, STAU2, AKR1D1, LRRC57, RNF217, DAZAP1, RNF150, NDC1, PSTK, SKP2, B4GALT4, UBXN8, PELI1, YARS1, LYPLA2, LINGO4, TOMM20, KIF18B, TNFSF9, ARMH4, APOA5,
CDR2, MAFA, NECTIN1, LRRN4, TMEM41B, TSFM, TREML1, ADAM17, COG2, NDUFA3, ASB13, NFYB, BZW1, DYRK2, WNT1, ACOT13, COL23A1, GPC1, POC1B, TGFB2, PROSER3, ATP5MF, NDUFC2, SRP9, NUDT9,
CEACAM6, DNPH1, ATRIP, RFC2, GNL3L, ESYT1, LPXN, APH1B, ELOVL7, LRP5, GFOD2, RAB32, SYP, ZMIZ1, ZNF117, NEURL2, REXO4, FTL, ANKRD66, SOX12, SPTB, AHCTF1, FSTL4, DAB2IP, HOXA5,
ACP6, XRN1, TRAPPC8, CFAP298-TCP10L, SRSF10, EBPL, COX4I1, COX7B, CACNA1F, CPQ, ATP2B1, POLD2, ZNF608, SLK, ZNF775, MPHOSPH8, PPCDC, ZC3H12C, FNTB, BET1, MYO1A, ZDHHC4, CTTNBP2NL, TEX30, GPR39,
CPVL, HOXA6, FKBP7, RCAN1, INSR, CCDC198, ZFP30, PREX1, TSSC4, ELOVL5, SELE, PARP15, ZNF18, RAB17, SESN3, ZNF865, UBE2G1, TIMCC, MTFR2, CTDSPL2, SRPX2, H2BC17, ZNF181, CLASRP, NVL,
NKAIN4, CLEC11A, MARF1, NFATC4, HEATR6, CHID1, POMT1, ABCA8, RFT1, ALDH1A2, CMC4, PKMYT1, NEDD8-MDP1, SQLE, PUM3, RABEP2, RAP1GDS1, YWHAH, HSD3B7, TRMT11, DNAH5, RPS19, NR3C1, SH2D6, GBGT1,
ACVR1B, CDK5RAP2, OBSL1, COPS8, H6PD, LGMN, LGALS8, N4BP2L2, NPTN, ARMC5, CFAP96, TMSB10, SPAST, C18orf21, CR2, ULK4, DDB1, UQCR10, SLC17A5, RTCA, MFN2, TYW2, SHANK2, NCKAP5L, KCNJ11,
R3HCC1, DDIT4, PHF23, EIF4A2, ALPI, LIN7A, EZH2, TRIML1, RAG1, WNT11, ELAVL1, NSL1, CHI3L2, ZSCAN2, PIKFYVE, ENTPD5, DCLRE1B, TSEN54, MYO1D, TGDS, MYL12A, PCTP, PHF20, GASK1A, IGLV3-21,
PPFIA3, CNTNAP2, SNAPC1, HAPLN3, SBNO2, ZNF263, PRUNE1, GLUD1, DIS3L, CEP89, PSTPIP1, GPR143, SNX17, SMIM19, TIA1, CFP, MAP2K4, EIF4ENIF1, ZHX2, ALOX5AP, PCGF5, SPEF2, PUF60, MAP4K1, TRIM6,
B3GNT5, CHMP4C, MARCHF2, FLVCR2, POLR1F, CNIH1, PABIR1, SPIN4, EVI5, TRIM66, PCID2, SPACA5, ARL2-SNX15, TRIM62, DPF1, CNTNAP5, INAVA, MRPL12, CCNK, NLGN2, DTX3L, EMC6, FAM193B, CEP70, BAP18,
GNGT1, SELENOF, PRSS27, SAE1, ITSN1, PML, NIPBL, ITPR2, GCLC, UGT1A5, MTX1, FBXO24, STAT5A, SVBP, GOLGA7B, RAB21, ACTBL2, UPF2, NUP62, TMEM91, PRKDC, GDE1, COQ3, CAMK2N1, EDRF1,
VWA3B, GHRL, HMGCL, TJP1, PA2G4, ANK2, ITLN2, FHIP1B, RAB5IF, TBC1D32, GPR146, PGF, CCDC24, BAG5, INO80C, GARNL3, MEIS2, ITGA9, PDP1, ATG16L2, RDH11, DTNA, ZDHHC1, RRAGA, MRPL46,
SLC1A4, TRMT6, MAMDC4, CDT1, HIVEP1, ANKRD26, KCNU1, TRAFD1, NUFIP2, NAGS, IKZF5, AKR1B1, PRIM1, ALYREF, MAPT, RGS5, ENPP1, PRKAR1A, TGS1, C2orf42, ERBB4, RASGEF1B, HSPA6, ZNF485, PTPMT1,
FASTKD5, EIF2B1, EIF5B, RPS15, FAM32A, ANXA2R, GK5, ASGR2, ANAPC11, USP1, MYEF2, VWA8, PSME4, DHCR7, VWA5A, CACNA1D, DNTTIP1, MAPKAPK3, ST3GAL2, EGFLAM, PELI2, PSMD9, ZNF517, PJA2, CSNK2A1,
IQCE, UBAC1, NPLOC4, CBR4, HPCAL4, HHLA1, HSD17B1, PEX26, ZNF419, ZNF362, FKBP1A, PRKAA2, ZNF423, C4BPA, FIGNL1, SPATS1, SMNDC1, CNP, PCDHGB1, MAMSTR, LPCAT4, THAP5, GALNS, NT5E, WNK1,
FBXW2, MAPK3, CYP2B6, EBNA1BP2, COQ9, TLCD4, BEND6, ZNF782, MARCHF9, YTHDF1, MYO1C, LAPTM5, ATP6V1A, ADGRL4, EFR3B, NUP188, NUDT4, NT5C3B, MT1G, CRBN, SLC35D1, NFAM1, HELZ2, CETN2, ZNF34,
NEBL, WNT7A, ARHGAP21, HINFP, CENPA, KPNA7, SCAF1, DYNC1I2, USP31, FAU, MAZ, KCTD11, SPRYD7, DNASE2B, PPP3CC, ZMPSTE24, PDK2, NADK2, ESCO1, UBE2S, SLC35H1, IGDCC4, PPIL6, ATXN3, NEIL3,
DPYD, XRCC3, MT-CYB, NFU1, ACTA2, CDK2, ZNF337, EXD1, ANKRD54, MS4A3, PSMB9, ASPHD2, ARHGAP40, HSD17B11, SIM2, GOLGA1, CRCP, POLR2E, RUSC2, CHMP2B, CDC42EP3, TEX14, BRIX1, H2BC14, HSD11B1,
C10orf55, ANGPTL4, MYH9, PANX1, CENPN, OR56B1, BATF2, C2CD4C, UBE2T, WDR6, C4orf36, TTC28, PCIF1, TOLLIP, GRM7, DMAP1, RNFT1, CHCT1, ZFPM2, MUC5B, SEC22C, DNLZ, CPEB1, TCF3, OPRL1,
GNG3, THAP2, PKD1L2, ANKRD13A, DENND4A, CFAP161, NGFR, GPRC5A, ZNF213, C19orf38, RALGAPA2, TMEFF2, BRSK1, CFAP221, CCDC102A, GEMIN2, SASH1, CCT5, SCAI, FGR, B4GALT2, CNOT2, WSB1, LACC1, RGS1,
OVOL1, TGM7, CD55, ZNF26, CTNNBL1, BOLA3, NME1, PLA2G15, MICOS10, SPRY2, CSTF2, NEK7, PTPN2, TTPAL, DRAM1, PCNX2, CALM1, WDR74, NR4A1, C3orf49, API5, AKT1S1, PIMREG, PFN2, SLC30A4,
GLYR1, PHLPP2, VIRMA, ACADSB, JOSD1, ZBED11, CNGA1, AGO3, CDS2, SNCAIP, FBLN7, FAM174B, EIF3J, ADISSP, POU6F1, ACER3, LDLR, TIGD5, MRPS30, PHC3, FRA10AC1, GNAI2, SAP30, FOXRED1, TPRG1,
HJURP, NPHP4, CHEK1, DDX42, LTA4H, RIOX1, TRIM23, PIGZ, SSX2IP, REXO1, S100A14, ARHGDIA, KDELR2, SUPV3L1, ANKRD62, NSUN4, TNFRSF10D, PCBP4, LIPT2, MAGI3, SLC1A1, ITM2C, LMNTD1, DDX6, CLP1,
RASSF6, SPSB2, FANCC, CEBPZ, LRRC7, JMJD4, LHPP, TRIM52, AK4, DUSP3, LDHD, IL13RA1, NCAPG2, ZNF646, RASSF8, WDR89, PSME3, PRRX1, VAV1, TSPAN32, KLHL18, SNX16, BTG2, PDK1, ADAMTS10,
IL17RC, PCMTD2, SIRT6, LTV1, CH25H, TRAJ11, TRIM33, LRRC59, LDHA, NDUFAF5, NETO2, RNF141, BPTF, RPS6KB2, CDH13, CTDSP1, NFKBIZ, FES, STARD10, ARNT, PRAME, C10orf105, SPIRE1, UHRF2, CEACAM21,
TKFC, VRTN, NBPF12, PEX10, HLA-DRB1, BABAM1, BFSP2, CRACR2B, TTC31, PRKAG1, NOL7, COPS4, TTC9C, RALYL, GDF9, BRICD5, MIER3, RGS14, NDUFS5, ZNF443, RPS3, SLC30A1, RALGPS2, LDLRAP1, IFT122,
PIGX, FBF1, CDK6, ZCCHC2, TGOLN2, GRAMD2A, HNRNPUL2-BSCL2, LAT2, SETD3, AGXT2, MARCHF1, ADORA3, ILRUN, SYBU, C1orf35, CES2, MAP2K6, DAZAP2, PDZK1, DNAH17, DHDDS, SYNM, B3GALNT1, ATF7IP2, NUP85,
BHLHE22, USPL1, ZZZ3, H2BC9, BACH1, MED28, NEMP1, ECT2, PDF, MOB4, BBS2, DBT, FOXK1, MAML1, WDR3, FBXO7, PPP3CA, COMMD2, LEO1, TMTC2, GPLD1, SGO2, UAP1, RHOG, CLEC2A,
SALL3, NDUFA2, CAVIN4, NFAT5, TMEM243, NPR3, PFDN5, RPL7L1, SZT2, EPHA6, PER3, EME2, DARS1, FOXN4, CCT6B, RECQL4, RNPS1, FSBP, SOD2, ORC5, TMPPE, CAPN14, CHRNA7, TMPO, CTBP2,
SLC4A2, UBA3, RGCC, YKT6, EEF1D, CHD2, SLC20A1, EFR3A, TSC22D2, ATAT1, SMPD2, ERF, PIK3R1, NPHP3, TRPM1, RANGAP1, TMEM186, EARS2, NOM1, UTRN, TBX15, CARS2, NAALADL2, LAMTOR1, SMAD5,
YIPF3, RCAN2, RNF20, PEAK3, RUNX2, ZNF487, RAB28, VPS33A, ELOF1, HECW1, MAPK1IP1L, FAM114A1, PRR5L, PIAS1, ELOC, TMEM170B, SMARCD2, SRCAP, HCFC1R1, SLC25A3, KNL1, KLHL28, MTR, EPSTI1, TMEM170A,
CYP4B1, SLC71A1, CCNL2, ALS2CL, PLEKHO2, SLAIN1, PMAIP1, KEAP1, CCHCR1, COPS7A, LNX2, THEMIS2, NOP9, TPM4, PTGES3L, PXMP2, BNIP1, TSEN15, ANGEL2, CENPC, BRD4, PDCD6, FRG1, CCAR1, SERINC2,
ACTR2, SPAG8, FAM81B, ZNF778, MAPK13, SPEN, ST7, FLACC1, BNC1, GLOD4, EIF3M, SLC67A2, MAP3K1, MSH3, MGAT4A, LRRC2, MUC20, TMEM229A, TMEM102, TBC1D9, LIMCH1, RHOQ, MSMO1, GLYATL3, HYCC2,
SDE2, GET4, DNM1L, SORL1, THAP1, OR8J3, PLXDC1, TMEM209, AMN1, SLC22A15, CD44, DUSP6, TMOD1, ZNF429, HMGN4, RAD9A, ITK, GTF3C6, GNG4, KDR, TLN1, LRRC28, C14orf119, EHD4, TSPAN12,
PNISR, ZNF77, PDS5A, COX6B1, TMEM177, BTBD17, AGER, PTHLH, TTC6, TMEM11, MDP1, TAB2, GDPD3, AVPR2, FOLR2, PPP3CB, PLD2, EIF4G3, GRWD1, THAP8, TTC5, UBXN10, CORO1C, RBMS3, TRAV26-2,
RHCG, CYP19A1, CEBPD, KXD1, PET117, PEX12, EIF5A, CDC45, PABPC4, ZFX, MAP4K5, DPH6, ITFG1, KCNK2, HYOU1, VN1R1, ZDHHC7, WASHC5, ACOT7, HINT1, MRPL52, FNTA, MAP2K2, TBX1, FGD4,
STRN3, PPP2R5D, CCNB1IP1, YME1L1, MPV17, LTN1, LBX2, PPP1R8, CLCN6, SEPTIN11, ARHGAP1, XBP1, SMAD4, PTGS2, CITED4, PSMD10, CMPK1, FAM120B, RAB34, SUPT6H, ABTB1, HCFC1, LGALS4, DNASE1L2, GCNT3,
EFHC1, SIMC1, HOXC10, NFKBIE, EPHB3, MSR1, COPS2, NIP7, NAIF1, WDR76, NTPCR, ERRFI1, ZNF212, RPS21, SIVA1, MEI1, ABHD10, FOCAD, TLCD1, TBC1D8, MSTO1, HNRNPUL2, ZNF709, ALDH3B1, PIN1,
PRKCH, CRY1, FAAP24, SLC51A, CIB2, HYDIN, CFD, POLD3, MTX3, MCCC1, STK17B, NPC2, PAPSS2, PCGF1, MTERF3, ZFAND3, SLC12A9, LIN54, ATOSB, OTUD7B, RPS9, STXBP3, SELENOI, KIAA0408, SLC45A2,
DAPK3, MRM1, SUMF2, ZBTB35, ZSCAN23, MTDH, MMP25, SHCBP1, CFLAR, N4BP2L1, LRMDA, HYI, METTL2B, SHROOM3, POM121C, TSTD3P, SNRPE, CNTN2, MBD5, COQ7, TM9SF4, SRA1, ZNF304, AP1G2, TRNAU1AP,
PDE6D, DCAF5, PRDX5, CREB3L4, RPL23A, ZNF708, XPO4, CNIH2, CRLS1, ZNF202, DMXL2, CDCA4, ASAH1, COL18A1, NIPA2, GRXCR2, DYM, PRAC1, WASL, DLX1, CENPL, OGDH, UTP18, RAC1, SHLD1,
POLR2C, VPS25, PSMD4, CHCHD10, MMP17, COQ4, DYNC2I1, TFE3, SERPINE2, TMEM128, CLN5, ATP6V0E2, CLUL1, VARS2, STAC3, DYRK4, DPH7, SLC35E3, MAGT1, KANK1, MYLK3, PHETA1, MTHFD1L, NDE1, ZNF583,
TRIM25, CNOT3, MRPL36, SGMS1, ODAD2, HLA-DPB1, NFYC, BRD3OS, POMK, MCMDC2, SFXN1, STEAP3, EMC10, C12orf57, HDAC11, APBB2, CNBD2, METAP2, NUP133, GIPC1, DHFR, PIPOX, FMO1, UST, CTSA,
EID1, CENPH, GPR82, TEN1, FGGY, URGCP, RER1, BHLHE40, AUP1, PTRHD1, CDHR3, C17orf75, MXI1, UBE2V2, CIAPIN1, PPP1R16B, MLEC, CCDC93, FTSJ3, ITGA5, ANKRD18A, ZNF740, ADAM28, RIC8A, C9orf85,
TMEM109, CAV1, IFIT2, PMPCA, ADAMTSL5, EPHB6, PPIL3, MRPS35, SMARCE1, MYO18B, HIC2, CIAO3, KCNJ2, SLC12A8, DEF8, EMX1, SMARCAD1, MEIOC, M1AP, RDM1, KAT6A, GORASP2, HSD3B1, GNAL, DECR1,
PLK1, CRIPT, GINM1, KIF9, CLCN7, CCDC85B, ZNF793, PROSER1, ANO10, KLF6, CCNH, GON7, DCTN2, HAUS8, ST3GAL4, SPTBN4, KDM4F, TBC1D8B, CREB3L2, DYNLT4, FZD6, LAMA4, ABHD2, CCDC194, FBXL5,
CUL4B, TRAPPC11, TMPRSS4, HR, KLHL3, TRIM24, GOLIM4, CFAP157, ULBP1, TMEM263, NAPB, DEDD2, TCTN2, STX16, OPN3, ZNF780A, CLN3, CPSF3, THRA, PPP1R3B, PAWR, CCDC106, FADD, TOGARAM1, ENGASE,
NSUN5, RBFOX1, CAPS2, NUAK2, LGALS3, EP400, GDAP2, ABCC5, RBBP9, MCRIP1, SP140, POLR2K, SARS1, LNX1, MAD2L1BP, PHGR1, RBM8A, MINPP1, ATG9A, PKNOX1, TRIQK, CRTAP, ARHGDIB, ROR1, ZFAND5,
VMA12, RIMS2, POLR3C, DISP2, TTC7B, NOXA1, SLPI, NBPF11, TXNL4B, KANTR, DMWD, SCARB1, ACADM, HELZ, SLC5A6, COMTD1, USP6NL, SH3PXD2B, MAL2, DNAJC14, ZNF226, TEX56P, EXOC4, DDX31, THAP6,
CASTOR3P, OLA1, AHCYL1, APBA2, IPO9, PLIN2, CACNA2D4, ABCA5, HMGXB3, NOP53, HDDC2, LBHD1, DHRS9, CSTF1, AMZ2, PLEKHM3, DDAH1, ZNF551, RAC2, FBXW11, DOK2, UBE2J2, ANKLE1, YPEL1, ZNF354A,
DNMT3A, C6orf47, ZNF799, OSBPL7, ST3GAL5, CRYBG1, APMAP, PLA2R1, RPL39L, KATNBL1, LRIF1, TGFBI, ACSS1, RAD23A, VPS26A, RPL7, U2AF2, GARIN1B, RGS10, RBM48, PSMD1, CEP63, OAS2, CLK4, SOCS1,
FOXN3, HINT3, ZFY, BEND7, KRTAP4-5, CD59, TRAPPC3, PRKAG2, AKAP13, EDF1, RPL23, WDR26, ADAMTS6, TTLL4, PELO, CSK, ARL16, CYP27A1, JUN, ZNF572, GPBP1, C9orf43, IL1R1, CHD1L, PLIN1,
MCOLN3, TNIK, TCEA1, IGFBP4, MRPL13, ATP7A, STX18, LPP, EPCIP, SSH1, CYB5R4, ZNF846, ZFP57, VAV2, WDR7, PPP2R3C, AKIRIN1, QNG1, OXR1, CCDC90B, BUB3, GGCT, TNFSF13, ACKR2, LRCH4,
C1R, CT62, SNAPC3, THAP7, GTF2H4, TAF1B, EFNA3, REEP3, GTPBP2, ARPP21, NOL11, SLC35F2, DOCK9, CDH1, MYL11, CLCA2, TMEFF1, CLDN16, NTNG2, DNAJC25, KBTBD2, SH3TC1, CAMP, EMB, SF3B2,
CCDC91, ALG9, COX8A, FOLH1, RPL37A, CSDE1, DYNLRB1, DPP3, KIAA1671, BAX, FFAR2, FGD6, GATAD2A, RPL8, CROCC, ADAMTS15, TNFRSF14, WDR64, GK, PBK, KCTD10, SSBP2, GMPR, LDHB, ZNRF2,
HTR1D, PNMT, PAICS, UBE2D3, MAP3K5, RAD23B, PXMP4, HPS5, CD274, C6orf132, TNPO1, EZH1, CCDC22, CD68, ZNF597, CEPT1, ABCB9, ARL5C, CNNM4, CYTH4, SPEG, STPG2, SUGCT, C11orf24, RXFP4,
CNPY3, IMMP2L, LRRC27, GLIPR1, H2AZ2, TOMM22, C3orf62, SMIM15, PPP1R14B, SDHC, ST20, TOP2A, EVC2, NAA25, OGFOD1, CD1C, WDR55, SLC7A2, IMPDH2, TPX2, KCNAB2, KLRK1, LHX4, COMT, MDFIC,
ARAP3, ADAMTS17, QRSL1, CFAP141, B4GALT3, SIRT1, CLCC1, GCC2, PATJ, SPRYD4, LSM5, NUDT12, FBXL20, RANBP2, MYBBP1A, IDH1, TBC1D10C, BET1L, CPAP, FSTL1, RFX2, CES3, SF3A1, TBC1D10A, HPRT1,
OR4K5, RNF144B, RDH10, RAB19, RNASEH1, BAG1, UMODL1, NCALD, TOMM70, SF3B6, MED8, ACTL9, SNAPC4, CDC34, DELE1, EBI3, SLC25A19, ZNF639, F3, LOC730098, MOSPD2, KCNE3, MAGOH, ROCK2, FOXF1,
SNAI1, CREBRF, TSPYL4, ARF1, PRKD2, SEMA4B, TOR1B, TBKBP1, TMEM231, HMX3, ALKBH4, ANKIB1, CD2AP, POC5, POT1, ALG2, MYOM2, ELOVL1, PNRC1, NDFIP1, UBE3D, CCAR2, CATSPERG, PPTC7, KAT6B,
ILKAP, FKTN, TRIR, KIZ, TUBGCP4, HECTD3, ANKRD42, EMC3, SNX5, ZNF41, PGBD3, MTMR2, CEP15, GSR, ASAP2, H2AC25, MYCL, TBC1D1, RAB8A, RSU1, ANTXR2, PREPL, ASCC3, KIF13A, PPM1J,
IFT25, UGT1A1, SERPINA3, SLTM, BPHL, SGK3, EVC, CDH24, GRIA2, RNLS, NABP1, C1orf167, CTPS2, RUNX3, GIPC2, C1orf116, C11orf98, CYB5D1, COPB2, ZNF623, SEMA5A, CHIT1, POPDC2, PDE12, PRCC,
USP8, ARID2, NFYA, PDE1B, C6orf163, CYBC1, ST8SIA5, PCBD2, TMEM94, TBPL1, SNAP47, TRAJ10, TRPS1, BRD1, B9D1, ZNF850, MAN2A1, ADM, KDM4A, MT1X, ZNF345, CREBL2, PSMF1, PRMT6, HACD2,
CEP85L, CPEB3, CENPP, IQCK, SATB2, CD53, MATN1, DLEU1, ITIH4, PHF20L1, PMEPA1, GPATCH3, IL17RE, TMCO1, FECH, SLC49A3, IGSF9, PARK7, LAMTOR4, TIPE1, ARHGAP4, SWI5, NAA38, RAB40C, TRIM58,
ACCS, HOXB2, CDK12, AKR1A1, CCDC137, DMGDH, CLIC4, HGH1, ITGB3BP, SP3, TXLNA, RSL24D1, DOK4, IL11RA, SRRT, TGIF2-RAB5IF, CTCF, UNC13B, EP300, IRF2BP2, MCRS1, TYW3, AANAT, GMFB, LGALS9,
SPDL1, PHC1, ETS1, KIAA0825, CALCRL, RPRD1B, NMRK1, TPCN1, GSTP1, PHC2, LYPD3, SHMT2, COL9A3, CMTM3, ATF7-NPFF, CYB5R5, CHD7, MRPL53, MRI1, BLTP3A, JAK3, TRIM35, DOK3, XIRP2, PLA2G4B,
FAM91A1, LILRA5, KLHL9, SLC35E2B, CHFR, UGCG, RASD1, ARFGAP1, TACC2, ARRDC4, OTUD5, CEP170, BICRAL, CDH26, UBE2B, PEX3, FRS3, NUSAP1, ADGRB1, TCTA, KLHL36, OXSM, TMIGD3, MSI2, PPT1,
CEP19, KBTBD6, PATL2, TBC1D31, KRABD1, CAD, SMCO3, CPNE4, PHYHIP, TBC1D4, RGS6, CPM, GOLPH3L, MCM3AP, KDM2A, HMOX1, NEURL3, EIF2A, PLA2G12A, C12orf43, ALS2, TIMM17B, CBX6, ACAP3, PKHD1L1,
SRPRA, PTPN6, OSGIN2, MT-ND6, ZUP1, TUT4, SIDT2, GINS3, FERMT3, TIPRL, MCM9, PUS3, SDCBP2, CDYL2, GPATCH8, GPAA1, PRNP, ZNF414, IPCEF1, DDIAS, CYP26B1, ZNF461, PARP12, ZDHHC16, FLT3LG,
PKN2, E2F6, PSMD3, GMDS, TMEM214, SEMA3B, ZNF552, INPP5D, CLPTM1, SLC2A13, NUDT15, RPS8, SKA2, CKAP5, RPS19BP1, KCNA2, USP18, GPSM2, TBCK, FBXW9, TMCC2, NDUFA7, RPL38, CD46, CENATAC,
IER5L, BMI1, MAK16, ABHD14B, ERV3-1, KRT7, TMEM70, GTPBP10, CASC3, DBF4B, ZNRD2, GTF2A1, TMEM250, ZIC2, NYAP1, UBXN2A, IGFBP6, BMPR1A, ZBTB3, NTMT1, MS4A18, BKGD, ANKRD34A, CENPK, LMO4,
CHST3, REEP6, HSPA13, FZD1, PMM1, ICE2, ZNF292, WWC1, EMC7, ARHGEF12, CACNB3, CLIP1, GSTM4, RNGTT, MIA2, ZBTB4, NIPSNAP3A, RPS26, ZNF25, WASHC2C, DTWD1, SCARF1, HSPBP1, CCNDBP1, ADA2,
PPM1G, KDM5A, TNFRSF21, HSDL2, PTDSS1, R3HCC1L, KANSL1, QKI, HRH1, BRSK2, LOX, UBE2H, LRRC1, CLCN3, RDH14, ZNF521, OASL, GPAT4, IQCH, SLX9, EMD, ASB3, SLC1A7, QPCTL, MSANTD2,
TMOD2, SPRED2, PWWP3A, RBM33, LIX1L, TK2, ENOPH1, ARHGAP9, MDM4, SCFD2, DAPP1, POLG2, SETD2, CA8, GPX7, DHX8, ZP4, CCDC124, PARD6A, SLU7, MAP3K11, DPCD, RAB5B, CNOT6, SNRNP40,
DMRTA2, SIAH2, THAP11, ENY2, PYY, PYROXD2, GEMIN5, DPH2, INSIG1, SMC1B, RHOBTB3, GTPBP3, TYRO3, TIMM23, NMI, ALDH3B2, PSTPIP2, RFESD, MAP3K14, CPPED1, LONP1, SIK2, TMEM217, ADAM10, TMEM40,
ERCC5, LRRC40, UBA1, KDM4C, GPR37, KRTDAP, CCT8, HEXA, MDH1B, JPH2, WWTR1, SIRAL1, MOV10, C1orf210, UFSP2, PRMT9, CATSPER4, PLCH2, NPM2, GOLGA2, NCOA5, SPP1, NIBAN3, RPL36, PKN1,
BCL2A1, MASP2, UNC50, RNF166, PRPF6, CREB3, CYP4V2, SOHLH2, LAMA1, LITAFD, PHLDA1, SLC25A4, WDR83OS, SESN1, DIRAS3, ADSS2, TNNI2, FYN, NIBAN1, SGSM1, ZNF563, PPA2, NQO2, ODAD4, ZNF418,
GIN1, P4HA2, SLIRP, CCR2, C1QTNF7, MED9, IFITM10, ETFB, UBE2V1, ZNF575, CHRNA1, SSRP1, LHFPL2, GABPA, ZNRF3, TMEM14A, RPS10, LRRC8D, GPX3, NPAS2, TLE5, USHBP1, NAPEPLD, CDH8, TXNRD1,
UBR4, RANBP1, RAB26, RAD54B, MTSS1, GALNT11, DCP2, AMPD2, IL7R, RABAC1, RPL14, ARAP1, SENP6, FUT7, FBXO36, PNPLA6, OSBP2, KRIT1, NBEAL1, CYB5B, USP37, BTF3, SLC25A25, TMEM168, SYTL3,
ATR, KIAA1328, LIN7C, SNRNP27, PHTF1, FGFR1, ING4, MSC, NEK2, ANKFN1, SDHB, RFXANK, COX17, ZNF24, AMBRA1, PIGT, IKZF2, RAB11B, RNF212, GCLM, ZCCHC17, TPRKB, YLPM1, CHCHD1, SMARCAL1,
GARIN5A, TMEM139, NCOR1, SUFU, LAMTOR5, MTHFD2L, HEBP1, DDX19A, AAK1, AXL, STK33, CDK17, NGEF, RAB27A, DHX36, ANKRA2, KDM6A, NELFE, REV1, ATP6V1E1, FEZ2, NAA40, CCP110, GRINA, ZNF260,
GDPD1, APPBP2, NFASC, COG4, LHB, ZBTB43, ANKRD16, MAPDA, RUFY2, GGNBP2, GHRHR, TRIAP1, DCTD, GID8, FANCM, BTBD3, SQSTM1, SLAMF6, SPTBN5, TNFRSF8, LCORL, CLK2, ITGA1, USP33, CLIP2,
ICAM2, MSL2, KPNA5, ADGRL3, RAB3D, GATA2, FBXO16, FEM1B, DLEU7, SEC11C, WTAP, RTRAF, LOXL3, ZNF92, ZNF565, UTP14A, RIC1, NTM, ABHD4, ARSF, HGS, GID4, SLC41A1, C8orf44, TIPARP,
MAN1B1, PEF1, SART3, S100A1, SLC67A1, ELMO2, BORCS7, CCDC85C, GORASP1, ETF1, RBX1, MPP4, RND3, TFB2M, YTHDF3, HMGCS1, ANAPC16, SEMA6C, PBLD, UBE2R2, TIMM44, RBM22, RIPK1, PER2, TPP1,
KIAA0040, F2RL3, GAS7, GIMAP5, CCNA1, POLR2M, SLIT3, POLR2L, MGRN1, PIK3IP1, LYNX1, SNX4, OR10A4, USP11, POMP, SIN3A, HERC4, UQCRC2, SHPRH, WDR59, TRIM46, NT5DC2, ACTR10, TPD52, SUPT7L,
ZNF697, AP2M1, IFITM2, ISX, GABRB3, ERO1B, CRYM, ZNF862, LARP1B, CPNE2, AXIN2, PSMC3, ASB7, LLPH, EIF3E, UFSP1, GCH1, TBC1D13, ZNF792, MKLN1, LMNTD2, NKIRAS1, TTC17, ADGRF4, TCTN3,
ZSCAN5A, ELMO3, SERPINB2, RBM34, SDHAF4, DERL2, USP19, P2RY13, POC1A, TTLL1, NCF2, C1orf174, ZFPM1, SAMD13, MTG2, EXOSC7, WFDC3, SS18, CEBPA, TEX10, NIM1K, ANXA5, CCND1, PRKAR2B, DOK7,
GRB2, POLN, CHI3L1, ARHGAP19, ABCD4, AHNAK, OAZ3, SH3D19, KIAA2012, PC, OSM, MT-ND3, CIT, PSAT1, THSD1, RBBP7, CXorf58, STUM, DUS3L, USP10, EBF1, MTPN, WNT10A, NAGA, MCTP1
